Organism: Homo sapiens
Source: Harmonizome dataset GeneSigDB Published Gene Signatures
Set type: PubMedID
Association: gene-PubMedID associations by PubMedID of publication reporting gene signature
Measurement: association by data aggregation

Genes (17):
- ASB16 (ankyrin repeat and SOCS box containing 16)
- BIRC2 (baculoviral IAP repeat containing 2)
- CES2 (carboxylesterase 2)
- DPAGT1 (dolichyl-phosphate N-acetylglucosaminephosphotransferase 1)
- HCRTR1 (hypocretin receptor 1)
- IGKV1D-13 (immunoglobulin kappa variable 1D-13)
- IGLJ3 (immunoglobulin lambda joining 3)
- MMP3 (matrix metallopeptidase 3)
- MYRF (myelin regulatory factor)
- NDUFA10 (NADH:ubiquinone oxidoreductase subunit A10)
- PLA2G6 (phospholipase A2 group VI)
- ST6GALNAC4 (ST6 N-acetylgalactosaminide alpha-2,6-sialyltransferase 4)
- THOC6 (THO complex subunit 6)
- TRAPPC6A (trafficking protein particle complex subunit 6A)
- UBE2C (ubiquitin conjugating enzyme E2 C)
- VPS16 (VPS16 core subunit of CORVET and HOPS complexes)
- YAP1 (Yes1 associated transcriptional regulator)

Gene set: 19832977-TableS1
Study: PMID:19832977
Link: http://genesigdb.org/genesigdb/signaturedetail.jsp?signatureId=19832977-TableS1
